# hormone-mediated apoptotic signaling pathway (GO:0008628)

Organism: Mus musculus
Source: miEAA, GO Annotations indirect mature

microRNAs (1):
- mmu-miR-503-5p
